# resistance to chemicals: decreased (mercaptoethanol)

Organism: Candida albicans SC5314
Source: Candida Genome Database phenotype annotations

Genes whose perturbation gives this phenotype (3):
- UBC7: null, homozygous diploid, classical genetics PMID:37645016
- HRD1: null, homozygous diploid, classical genetics PMID:37645016
- DOA10: null, homozygous diploid, classical genetics PMID:37645016

Parent terms: is a resistance to chemicals: decreased
